Organism: Mus musculus
Source: Gene Ontology annotations
Aspect: biological process
Evidence codes: IDA direct assay; IEA electronic annotation; IMP mutant phenotype; ISO sequence orthology; ISS sequence or structural similarity

Genes annotated directly (7):
- Nfasc (neurofascin): acts upstream of or within, IMP PMID:20188654 | involved in, IEA
- Ank3 (ankyrin 3, epithelial): involved in, ISO
- Nrcam (neuronal cell adhesion molecule): acts upstream of or within, IMP (occurs in sciatic nerve) PMID:20188654 | involved in, ISS; IEA; ISO
- Sclt1 (sodium channel and clathrin linker 1): involved in, IEA; ISO
- Gldn (gliomedin): acts upstream of or within, IMP (occurs in sciatic nerve) PMID:20188654
- Myoc (myocilin): involved in, IMP PMID:23897819
- Sptbn4 (spectrin beta, non-erythrocytic 4): acts upstream of or within, IMP PMID:17197442 | involved in, IDA PMID:35393465; IMP (occurs in peripheral nervous system; has input Scn8a; occurs in cerebral cortex; has input Scn8a; occurs in Purkinje cell) PMID:11807096

GO term: clustering of voltage-gated sodium channels
The process in which voltage-gated sodium channels become localized together in high densities. In animals, nodes of Ranvier differ dramatically from internodal axonal regions in very high densities of voltage-dependent sodium (Nav) channels responsible for the rapid, inward ionic currents that produce membrane depolarization.
Identifier: GO:0045162
Synonyms: clustering of voltage gated sodium channels; clustering of voltage-dependent sodium channels; Nav channel clustering; voltage-gated sodium channel clustering
Parent terms: is a neuronal ion channel clustering
